Organism: Caenorhabditis elegans
Source: Gene Ontology annotations
Aspect: cellular component
Evidence codes: IBA biological aspect of ancestor

Genes annotated directly: part of, IBA (10):
exos-8 exos-4.1 exos-2 exos-9 exos-4.2 exos-1 dis-3 crn-5 exos-3 exos-7

GO term: cytoplasmic exosome (RNase complex)
A ribonuclease complex that has 3-prime to 5-prime processive hydrolytic exoribonuclease activity producing 5-prime-phosphomonoesters. Participates in a multitude of cellular RNA processing and degradation events preventing nuclear export and/or translation of aberrant RNAs. Restricted to processing linear and circular single-stranded RNAs (ssRNA) only. RNAs with complex secondary structures may have to be unwound or pre-processed by co-factors prior to entering the complex, esp if the 3-prime end is structured.
Identifier: GO:0000177
Synonyms: cytoplasmic exosome (ribonuclease complex); cytoplasmic exosome multienzyme ribonuclease complex; prokaryotic exosome multienzyme ribonuclease complex
Parent terms: is a exosome (RNase complex); part of cytoplasm
